# TDG

Organism: Homo sapiens
Source: Harmonizome dataset MSigDB Cancer Gene Co-expression Modules
Set type: co-expressed gene
Association: gene-gene associations by co-expression of genes across collections of microarray samples
Measurement: gene expression by microarray or RNA-seq

thymine-DNA glycosylase. The protein encoded by this gene belongs to the TDG/mug DNA glycosylase family. Thymine-DNA glycosylase (TDG) removes thymine moieties from G/T mismatches by hydrolyzing the carbon-nitrogen bond between the sugar-phosphate backbone of DNA and the mispaired thymine. With lower activity, this enzyme also removes thymine from C/T and T/T mispairings. TDG can also remove uracil and 5-bromouracil from mispairings with guanine. This enzyme plays a central role in cellular defense against genetic mutation caused by the spontaneous deamination of 5-methylcytosine and cytosine. This gene may have a pseudogene in the p arm of chromosome 12. [provided by RefSeq, Jul 2008] (NCBI Entrez Gene Database, 6996)

Genes (35):
HNRNPA3, HNRNPU, SRSF2, TRA2B, SNRPD3, PTGES3, SERBP1, DHX15, HNRNPM, HNRNPK, NUCLEOLIN, EXOSC8, SFPQ, CBX3, SRI, TDG, SRSF3, HNRNPAB, HNRNPR, U2SURP, PTBP1, SUMO2, MAGOH, TARDBP, CPSF6,
EIF3A, RBMX, SRSF1, DEK, XPO1, ZCCHC8, RPA1, PDS5A, PAPOLA, NUP153

Link: http://www.broadinstitute.org/gsea/msigdb/cards/GNF2_TDG
